Phenotype: cell fusion variant
Species: Caenorhabditis elegans
Database: WormBase phenotype annotations
Description: Variations in the ability of two or more individual cells to form a syncytium (a mass of cytoplasm containing several nuclei enclosed within a single plasma membrane) via the fusion of the plasma membranes. Cell fusion is dependent on the merging of lipid bilayer membranes as well as cytoplasmic mixing.
Identifier: WBPhenotype:0000165
Parent terms: is a cell development variant
Child terms with annotated genes: seam cell fusion variant (37); rays fused (34); epithelial cell fusion failure (3); precocious cell fusion (17); anchor cell fusion defective (9)

Genes whose perturbation gives this phenotype (7):
- ceh-20 (Homeobox protein ceh-20): (allele) WBPaper00028766
- eff-1 (Protein kinase domain-containing protein): (allele) WBPaper00005122
- egl-18 (Putative transcription factor egl-18): (RNAi) WBPaper00024903
- mab-5 (Homeobox protein mab-5): (allele) WBPaper00000913
- nhr-67 (Nuclear hormone receptor family member nhr-67): (RNAi) WBPaper00029327
- vha-12 (V-type proton ATPase subunit B 1): (RNAi) WBPaper00026591
- vha-17 (V-type proton ATPase subunit e): (RNAi) WBPaper00026591

Further genes annotated to more specific terms (75):
- sma-3 (Dwarfin sma-3)
- nhr-23 (Nuclear hormone receptor family member nhr-23)
- ceh-48 (One cut domain family member)
- dmd-3 (Doublesex- and mab-3-related transcription factor dmd-3)
- alg-1 (Protein argonaute-1)
- egl-27 (Egg-laying defective protein 27;GATA-type domain-containing protein)
- C04A2.16 (ncRNA)
- ain-1 (ALG-1 INteracting protein)
- vrk-1 (Serine/threonine-protein kinase VRK1)
- T23G4.128
- sma-4 (Dwarfin sma-4;MH2 domain-containing protein)
- sin-3 (Paired amphipathic helix protein sin-3)
- sma-2 (Dwarfin sma-2;MH2 domain-containing protein)
- ipla-1 (Intracellular phospholipase A1)
- puf-9 (PUM-HD domain-containing protein)
- elt-1 (GATA-type domain-containing protein;Transcription factor elt-1)
- mab-21 (Protein male abnormal 21)
- cogc-1 (Conserved oligomeric Golgi complex subunit 1)
- oac-48 (Acyl_transf_3 domain-containing protein)
- ref-1 (Regulator of fusion ref-1)
- mab-23 (DM domain-containing protein mab-23)
- mab-20 (Semaphorin-2A)
- dre-1 (F-box domain-containing protein;F-box protein dre-1)
- tlp-1 (Zinc finger protein tlp-1)
- efn-4 (Ephrin-4)
- rbx-1 (RING-box protein 1)
- lin-53 (putative histone-binding protein lin-53)
- lin-42 (PAS domain-containing protein;Period protein homolog lin-42)
- sma-9 (Transcription factor sma-9)
- acn-1 (Inactive angiotensin-converting enzyme-related protein)
- kin-19 (Casein kinase I isoform alpha)
- ZC247.6 (ncRNA)
- aff-1 (Cell fusion protein aff-1)
- lin-12 (lin-12/Notch intracellular domain)
- rba-1 (putative histone-binding protein rba-1)
- F47F6.11 (ncRNA)
- dcr-1 (Death-promoting deoxyribonuclease)
- pst-1 (Adenosine 3'-phospho 5'-phosphosulfate transporter 1)
- daf-4 (Cell surface receptor daf-4;Serine/threonine-protein kinase receptor;receptor protein serine/threonine kinase)
- cuti-1 (Protein cuti-1)
- C05D2.11 (ncRNA)
- pup-2 (PAP-associated domain-containing protein)
- vab-3 (Paired box protein 6 homolog)
- sop-3 (Mediator complex subunit 1;Mediator of RNA polymerase II transcription subunit 1.1)
- cye-1 (G1/S-specific cyclin-E)
- ceh-16 (Homeobox protein engrailed-like ceh-16)
- egl-13 (HMG box domain-containing protein;Transcription factor egl-13)
- kin-20 (Casein kinase I isoform delta)
- hbl-1 (C2H2-type domain-containing protein;Hunchback-like protein)
- sma-6 (Serine/threonine-protein kinase receptor sma-6)
- F56A11.14 (ncRNA)
- sea-2 (Signal element on autosome protein 2)
- daf-12 (Nuclear hormone receptor HR3;Nuclear hormone receptor family member daf-12)
- rack-1 (Small ribosomal subunit protein RACK1)
- cul-1 (Cullin-1)
- rax-5
- egl-38 (Paired box protein 5 homolog)
- ztf-31 (C2H2-type domain-containing protein)
- lin-41 (Protein lin-41)
- rbx-2 (RING-box protein 2)
- apl-1 (Amyloid-beta-like protein)
- zip-10 (Transcription factor zip-10)
- let-7 (ncRNA)
- tim-1 (Protein timeless homolog)
- pop-1 (Protein pop-1)
- xpo-1 (Exportin-1 C-terminal domain-containing protein;Importin N-terminal domain-containing protein)
- ZC247.1 (63 kDa sperm flagellar membrane protein)
- lin-29 (C2H2-type domain-containing protein;Zinc finger transcription factor lin-29)
- skr-1 (Skp1-related protein)
- ZC247.2 (DUF4704 domain-containing protein)
- tbc-6 (Growth hormone-regulated TBC protein 6)
- rax-6
- lin-11 (Protein lin-11)
- nhr-25 (Nuclear hormone receptor family member nhr-25)
- mab-31 (Male abnormal protein mab-31)
